Organism: Mus musculus
Source: Gene Ontology annotations
Aspect: biological process
Evidence codes: IMP mutant phenotype; ISO sequence orthology

Genes annotated directly (1):
- Gadd45a (growth arrest and DNA-damage-inducible 45 alpha): involved in, IMP PMID:23329839; ISO

GO term: negative regulation of peptidyl-serine phosphorylation of STAT protein
Any process that stops, prevents, or reduces the frequency, rate or extent of the phosphorylation of a serine residue of a STAT (Signal Transducer and Activator of Transcription) protein.
Identifier: GO:0033140
Parent terms: is a negative regulation of peptidyl-serine phosphorylation; is a regulation of peptidyl-serine phosphorylation of STAT protein
Regulates: negatively regulates serine phosphorylation of STAT protein
